Organism: Mus musculus
Source: miEAA, miRBase Seed family mature

microRNAs (1):
mmu-miR-3064-3p

microRNA set: GCCACAC
